Gene list: Pyruvate decarboxylase deficiency
Species: Homo sapiens
Database: Enrichr library Rare Diseases AutoRIF ARCHS4 Predictions
Set type: genes associated with a disease
Resource: https://amp.pharm.mssm.edu/geneshot/

Genes (200):
ADH4, BHMT2, SLC2A2, STBD1, CYP4F2, SERPINA5, GOT1, AGXT2, VTN, ACO1, CYP2A6, C3P1, C4BPA, SERPINC1, SLC25A47, ORM2, SLC39A14, MST1, NR1I2, ENTPD5, TDO2, MFN2, CFHR2, SCD, MAT1A,
FTCD, MTARC2, HSD17B6, C8B, ACSS3, PHYH, PCK1, CFHR5, ANGPTL3, SERPINF1, PIPOX, TF, ACSM2B, HRG, HPX, ADH1A, PCYT2, HAO2, FGA, GPAM, G6PC1, HSDL2, NDUFS1, HMGCS2, ALDH2,
CYP2D6, MLXIPL, SAA4, REEP6, ACSM5, HNF4A, HPN, AFM, UGT2B10, ALDOA, C9, AHCY, PLG, GPT2, TMPRSS6, PEBP1, SERPINA1, F2, PC, GJB1, SLC25A18, ASGR2, CYP8B1, ASGR1, MAOB,
ACAA2, AK4, DPYS, GPT, AKR1C4, APOF, GLYAT, SORT1, ABCG5, PRODH2, DCXR, F7, AMBP, C4A, C1orf115, APOA5, ACO2, PAH, SLC10A1, ANG, SERPINA4, APOC1, ACSM2A, ALDH1L1, ARG1,
FMO3, TEF, UGT2B4, APOH, RP5-966M1.6, ALDH4A1, ALB, ACY1, PCK2, ALDH3A2, AGT, MTND4P20, ORM1, HGD, NAT2, HJV, SLCO1B1, GATM, OGDHL, GLUD1, SLC38A3, EPHX1, HGFAC, EHHADH, CYP2C8,
TST, FGG, PGM1, C8A, PROC, ADH6, ADIPOR2, GAMT, F9, PFKFB1, DHCR7, ITIH1, F13B, CYP2E1, ABCG8, SERPIND1, CYP4A22, ABCB4, ACOX2, RAB17, ITIH4, MBL2, SLC22A1, LDHD, UGT2B7,
C5, SHMT1, POR, C6, ITIH3, HPD, RBP4, AGXT, CYP2C9, COBL, F11, HSD17B4, ACSS2, TMEM37, SERPINF2, PON1, BAAT, GOT2, NR1H4, HPR, CMBL, ACOT12, UGT1A4, HAO1, SEC16B,
IDH1, RP4-608O15.3, A1CF, ECHS1, CYP4A11, FGL1, RGN, BOK, TFR2, SLC28A1, SNTA1, APOC4-APOC2, UROC1, GPI, INHBC, UGP2, F12, TSKU, CPB2, FGB, APOA2, KNG1, SLC22A7, APOC3, GYS2
